# MRPL30

Organism: Homo sapiens
Source: miEAA, miRTarBase mature

microRNAs (5):
hsa-miR-4301, hsa-miR-2355-5p, hsa-miR-4286, hsa-miR-4724-5p, hsa-miR-6773-3p
